GO term: gamma-aminobutyric acid signaling pathway
Species: Rattus norvegicus
Database: Gene Ontology annotations
Description: The series of molecular signals generated by the binding of gamma-aminobutyric acid (GABA, 4-aminobutyrate), an amino acid which acts as a neurotransmitter in some organisms, to its receptor on the surface of a target cell.
Identifier: GO:0007214
Synonyms: 4-aminobutanoate signaling pathway; 4-aminobutanoate signalling pathway; 4-aminobutyrate signaling pathway; 4-aminobutyrate signalling pathway; GABA signaling pathway; GABA signalling pathway
Parent terms: is a cell-cell signaling
Aspect: biological process
Evidence codes: IBA biological aspect of ancestor; IDA direct assay; IEA electronic annotation; IEP expression pattern; IMP mutant phenotype; ISO sequence orthology; ISS sequence or structural similarity; NAS non-traceable author statement; TAS traceable author statement

Genes annotated directly (25):
- Atf4 (activating transcription factor 4): involved in, IDA PMID:10924501
- Cit (citron rho-interacting serine/threonine kinase): involved in, IDA PMID:9870942
- Gabbr1 (gamma-aminobutyric acid type B receptor subunit 1): acts upstream of or within, ISO | involved in, IDA PMID:15147298; ISS; IBA; IEA; 1 more
- Gabbr2 (gamma-aminobutyric acid type B receptor subunit 2): involved in, IDA PMID:11389174; IDA PMID:15147298; IBA; ISO
- Gabra1 (gamma-aminobutyric acid type A receptor subunit alpha 1): involved in, IEA; ISO
- Gabra2 (gamma-aminobutyric acid type A receptor subunit alpha 2): involved in, IEA; ISO
- Gabra3 (gamma-aminobutyric acid type A receptor subunit alpha 3): involved in, IEA
- Gabra4 (gamma-aminobutyric acid type A receptor subunit alpha 4): involved in, NAS PMID:34417930; IEA; ISO
- Gabra5 (gamma-aminobutyric acid type A receptor subunit alpha 5): involved in, IEA
- Gabra6 (gamma-aminobutyric acid type A receptor subunit alpha6): involved in, NAS PMID:34417930; IEA
- Gabrb1 (gamma-aminobutyric acid type A receptor subunit beta1): involved in, TAS PMID:11986365; ISS; IEA; ISO
- Gabrb2 (gamma-aminobutyric acid type A receptor subunit beta 2): involved in, TAS PMID:11877425; NAS PMID:34417930; ISO
- Gabrb3 (gamma-aminobutyric acid type A receptor subunit beta 3): involved in, NAS PMID:34417930; ISS; ISO
- Gabrd (gamma-aminobutyric acid type A receptor subunit delta): involved in, NAS PMID:34417930; IEA; ISO
- Gabre (gamma-aminobutyric acid type A receptor subunit epsilon): involved in, IDA PMID:11691872
- Gabrg1 (gamma-aminobutyric acid type A receptor subunit gamma 1): involved in, IEA
- Gabrg2 (gamma-aminobutyric acid type A receptor subunit gamma 2): acts upstream of or within, ISO | involved in, TAS PMID:1702644; NAS PMID:34417930; IEA; ISO
- Gabrg3 (gamma-aminobutyric acid type A receptor subunit gamma 3): involved in, TAS PMID:1311098; IEA
- Gnai2 (G protein subunit alpha i2): involved in, IDA PMID:11923410; IBA
- Gpr156 (G protein-coupled receptor 156): involved in, IBA
- Htr4 (5-hydroxytryptamine receptor 4): involved in, IMP PMID:11986365
- Plcl1 (phospholipase C-like 1): acts upstream of or within, ISO | involved in, IBA
- Plcl2 (phospholipase C-like 2): acts upstream of or within, ISO | involved in, IBA
- Shisa7 (shisa family member 7): involved in, IBA; ISO
- Slc12a2 (solute carrier family 12 member 2): acts upstream of or within, IMP (occurs in pyramidal layer of CA1; occurs in hippocampal pyramidal neuron; causally upstream of spontaneous synaptic transmission) PMID:16227993 | involved in, IEP PMID:15090604

Genes annotated directly: acts upstream of or within, ISO (8):
Atp1a3, Gabrr2, Cacnb4, Cacna1a, Bdnf, Phf24, Htr1a, Pianp

Complexes and other annotated entities (5):
- GABA-A receptor, alpha6-beta3-delta: involved in, NAS PMID:34417930
- GABA-B receptor complex: involved in, IDA PMID:15147298
- GABA-A receptor, alpha4-beta2-delta: involved in, NAS PMID:34417930
- GABA-A receptor, alpha6-beta3-gamma2: involved in, NAS PMID:34417930
- GABA-A receptor, alpha6-beta2-delta: involved in, NAS PMID:34417930
